Organism: Canis lupus familiaris
Source: Gene Ontology annotations
Aspect: cellular component
Evidence codes: IEA electronic annotation

Genes annotated directly (2):
- KCNQ1 (potassium voltage-gated channel subfamily Q member 1): located in, IEA
- AQP2 (aquaporin 2): located in, IEA

Further genes annotated to more specific terms (16):
A0A8I3NRG2, A0A8I3RZ11, DLA-12, DLA-79, DLA88, DNAJC19, HM13, LOC119876868, NDUFAF5, NOA1, P18466, PKD2, SPPL2A, SPPL2B, SPPL2C, SPPL3

GO term: lumenal side of membrane
The leaflet of an organelle membrane that faces the lumen, including any protein embedded in, attached to, or peripherally associated with it.
Identifier: GO:0098576
Parent terms: is a side of membrane
Child terms with annotated genes: lumenal side of endoplasmic reticulum membrane (13); matrix side of mitochondrial inner membrane (3)
